Organism: Homo sapiens
Source: Harmonizome dataset GO Molecular Function Annotations 2025
Set type: molecular function
Association: gene-molecular function associations from curated gene annotations
Measurement: association by literature curation

Genes (43):
INSR, NCKAP1L, AGAP2, GPRC5D, MOB1A, MADD, MOB2, MARK2, PRKRA, TREM2, BCL10, MALT1, PDE8A, SPDYA, DUSP19, MOB3A, RGCC, GPRC5A, CDK5R1, CAB39, WNT11, MAPK8IP2, DBF4B, GPRC5C, RPLP1,
RHEB, EPX, GPRC5B, MAP2K1, MOB1B, MAP3K20, STRADA, STK11, MT3, IL2, EEF1A1, DAXX, RPTOR, NEK9, MOB3B, WNK1, MOB3C, PRKAG2

Set: kinase activator activity
Increases the activity of a kinase, an enzyme which catalyzes of the transfer of a phosphate group, usually from ATP, to a substrate molecule. (Gene Ontology, GO_0019209)
Link: http://amigo.geneontology.org/amigo/term/GO:0019209
